PTTG2 (Homo sapiens): relations recorded in MSigDB transcription factor motif sets

PTTG2 has its expression controlled by ETS2; FOXA1; PBX1; STAT5A; STAT6; TEF.